# astroblastoma

Organism: Danio rerio
Source: Alliance of Genome Resources disease annotations
Evidence codes: IEA electronic annotation

A malignant astrocytoma that is characterized by tumor cells with characteristics suggestive of an astrocytic origin (positive for GFAP), arranged perivascularly.

Associated genes (1):
- pik3r1 (phosphoinositide-3-kinase, regulatory subunit 1 (alpha)): implicated via orthology, IEA based on PIK3R1 (Hsa) | marker via orthology, IEA based on PIK3R1 (Hsa)

Further genes annotated to more specific terms (72):
alk, alkal1, alkal2a, alkal2b, alox5ap, apc, arid1aa, arid1ab, arid1b, brca2, cadm2a, cadm2b, cdk6, cdkn2, chaf1a, ctnnb1, ctnnb2, ddx3xa, ddx3xb, elp1, fas, gas7a, gpr161a, gpr161b, gstm.1,
gstm.2, gstt1a, gstt1b, hif1aa, hif1ab, ifng1, ifng1r, ifnphi3, igf1ra, igf1rb, kdm4b, kdm4c, kif1b, lin28b, llgl1, llgl2, ltk, mgmt, mtfp1, mtr, mycn, ndr1, ndr2, nf1a, nkain2,
nme2b.1, nsd1a, nsd1b, ntrk1, pdgfra, pecam1a, pecam1b, phox2ba, phox2bb, ptch1, ptch2, rb1, serpinf1, smo, sncga, sncgb, snrpe, spaw, sufu, tp53, tp73, tsc2

Identifier: DOID:7305
Synonyms: astroblastomas; ependymoastrocytoma; ependymoastrocytomas; neuroepithelial neoplasm; neuroepithelial neoplasms; neuroepithelial tumor
Parent terms: is a neuroectodermal tumor; is a malignant astrocytoma; is a Glandular and Epithelial Neoplasms
Child terms with annotated genes: retinoblastoma (10); Primitive Neuroectodermal Tumors (62)
